NUBPL
Homo sapiens, miEAA, miRTarBase mature

microRNAs (34):
- hsa-miR-8082
- hsa-miR-4534
- hsa-miR-6821-3p
- hsa-miR-203b-3p
- hsa-miR-433-3p
- hsa-miR-3155a
- hsa-miR-24-3p
- hsa-miR-106b-3p
- hsa-miR-6514-5p
- hsa-miR-4781-3p
- hsa-miR-7158-3p
- hsa-miR-484
- hsa-miR-6801-5p
- hsa-miR-6790-3p
- hsa-miR-4635
- hsa-miR-640
- hsa-miR-4770
- hsa-miR-197-3p
- hsa-miR-1289
- hsa-miR-4716-5p
- hsa-miR-21-5p
- hsa-miR-3663-5p
- hsa-miR-6088
- hsa-miR-6131
- hsa-miR-136-5p
- hsa-miR-3155b
- hsa-miR-5587-5p
- hsa-miR-143-3p
- hsa-miR-4294
- hsa-miR-4309
- hsa-miR-4708-5p
- hsa-miR-378a-5p
- hsa-miR-3198
- hsa-miR-4680-5p
